microRNA: cfa-miR-204
Species: Canis lupus familiaris
Database: miRDB v6.0
Method: targets predicted by MirTarget, scored from 50 to 100; a score above 80 is most likely real

Predicted targets, score 80 to 90 (99):
ADCY6 TAOK1 SLCO1A2 UTP3 GGCX DNAJC24 GSK3B CCDC146 CCDC126 GLT6D1 ANKRD13A PRMT3 H2AC6 NAA35 CRHBP SAMD4A SFRP4 KHDRBS3 SKI DBT YIPF7 ZBTB8B SPATA16 EEF1E1 GID8
ST7 LOC106559612 HOOK3 IKZF5 EDIL3 SLC71A2 CHN2 LPAR1 NOVA1 ARHGEF33 SLC7A14 ZNF451 ABRAXAS2 TMEM178B HSPA4L SGIP1 IL22RA2 RGS22 RETSAT MID2 HOXB5 SASH1 CAND2 RELL1 ARIH2
CNOT6L SF3B1 TMOD3 RREB1 ZCCHC14 JARID2 KITLG PPP1R3B CAPZA1 TANC2 MOBP ATP8B1 IPO8 MLLT3 RPS6KC1 WNK1 ITPR1 NCOA7 EMCN DCUN1D3 TUBD1 DVL3 MAP9 MLXIP TENT5A
CCND2 WEE1 ZDHHC14 RHOBTB1 YIPF6 HSPA12A RERE CREBL2 KXD1 NUAK1 ZNF521 BCL2 KLHL42 CHL1 ELOVL2 MAP7D3 PRKRA KLF12 BRCC3 ARCN1 FRAS1 SORBS2 GRAP2 DDRGK1

Predicted targets, score 90 to 100 (72):
- ABCB10 (ATP binding cassette subfamily B member 10)
- ACSL4 (acyl-CoA synthetase long chain family member 4)
- AP1S2 (adaptor related protein complex 1 subunit sigma 2)
- APPL1 (adaptor protein, phosphotyrosine interacting with PH domain and leucine zipper 1)
- B3GNT5 (UDP-GlcNAc:betaGal beta-1,3-N-acetylglucosaminyltransferase 5)
- BEX5 (brain expressed X-linked 5)
- C17H2orf68 (chromosome 17 C2orf68 homolog)
- CAMK1 (calcium/calmodulin dependent protein kinase I)
- CD226 (CD226 molecule)
- CFAP299 (cilia and flagella associated protein 299)
- CHP1 (calcineurin like EF-hand protein 1)
- COMMD10 (COMM domain containing 10)
- COX5A (cytochrome c oxidase subunit Va)
- CPNE8 (copine 8)
- DNAAF9 (dynein axonemal assembly factor 9)
- DNAJC13 (DnaJ heat shock protein family (Hsp40) member C13)
- DNAJC14 (DnaJ heat shock protein family (Hsp40) member C14)
- DNM2 (dynamin 2)
- EIF2AK3 (eukaryotic translation initiation factor 2 alpha kinase 3)
- ELAVL3 (ELAV like RNA binding protein 3)
- EPHA7 (EPH receptor A7)
- EXOC6B (exocyst complex component 6B)
- EZR (ezrin)
- FBN2 (fibrillin 2)
- FBXW7 (F-box and WD repeat domain containing 7)
- FHIP1B (FHF complex subunit HOOK interacting protein 1B)
- FRS2 (fibroblast growth factor receptor substrate 2)
- FSAF1 (40S small subunit processome assembly factor 1)
- GLIS3 (GLIS family zinc finger 3)
- GRM7 (glutamate metabotropic receptor 7)
- H2BC4 (H2B clustered histone 4)
- HGSNAT (heparan-alpha-glucosaminide N-acetyltransferase)
- HNRNPA2B1 (heterogeneous nuclear ribonucleoprotein A2/B1)
- HTT (huntingtin)
- HYCC1 (hyccin PI4KA lipid kinase complex subunit 1)
- JPH3 (junctophilin 3)
- KLHL29 (kelch like family member 29)
- LHX9 (LIM homeobox 9)
- LOC106558237 (histone H3-4-like)
- LOC487476 (rho GTPase-activating protein 11A)
- LPP (LIM domain containing preferred translocation partner in lipoma)
- MGAT3 (beta-1,4-mannosyl-glycoprotein 4-beta-N-acetylglucosaminyltransferase)
- MTMR6 (myotubularin related protein 6)
- NBEA (neurobeachin)
- NDUFAF4 (NADH:ubiquinone oxidoreductase complex assembly factor 4)
- NRBF2 (nuclear receptor binding factor 2)
- NRG3 (neuregulin 3)
- OGFOD2 (2-oxoglutarate and iron dependent oxygenase domain containing 2)
- PID1 (phosphotyrosine interaction domain containing 1)
- PPP1R36 (protein phosphatase 1 regulatory subunit 36)
- PRRX1 (paired related homeobox 1)
- PRXL2C (peroxiredoxin like 2C)
- PTPRD (protein tyrosine phosphatase receptor type D)
- PURA (purine rich element binding protein A)
- RIMS2 (regulating synaptic membrane exocytosis 2)
- RTKN2 (rhotekin 2)
- RUBCN (rubicon autophagy regulator)
- RXFP1 (relaxin family peptide receptor 1)
- SDHD (succinate dehydrogenase complex subunit D)
- SEC24D (SEC24 homolog D, COPII coat complex component)
- SIRT1 (sirtuin 1)
- SLC12A6 (solute carrier family 12 member 6)
- SLC16A6 (solute carrier family 16 member 6)
- SLC43A1 (solute carrier family 43 member 1)
- SMIM13 (small integral membrane protein 13)
- STXBP5 (syntaxin binding protein 5)
- TCF12 (transcription factor 12)
- TGFBR2 (transforming growth factor beta receptor 2)
- TTYH1 (tweety family member 1)
- UBA6 (ubiquitin like modifier activating enzyme 6)
- VGLL3 (vestigial like family member 3)
- ZMPSTE24 (zinc metallopeptidase STE24)

Transcript models since retired from RefSeq, score 80 or more (345):
XM_005615618 XM_005627854 XM_544407 XM_014119805 XM_014106674 XM_005635797 XM_014121673 XM_537972 XM_014119422 XM_014120123 XM_014117757 XM_532184 XM_534280 XM_005640081 XM_005626698 XM_005638450 XM_014106299 XM_014119421 XM_005615928 XM_005626043 XM_005624237 XM_014115967 XM_014113695 XM_005640281 XM_532048
XM_005629374 XM_014114370 XM_014120117 XM_005640013 XM_014108671 XM_005640337 XM_005637072 XM_014119420 XM_014120067 XM_005618655 XM_005641342 XM_014120107 XM_005641341 XM_005634031 XM_014122627 XM_005619378 XM_014106251 XM_014121674 XM_005637886 XM_005639819 XM_005624234 XM_005624323 XM_014108340 XM_014106300 XM_014113687
XM_535225 XM_005618657 XM_014119117 XM_014114372 XM_005632576 XM_544163 XM_014122624 XM_014118568 XM_014110585 XM_014113689 XM_014118693 XM_014119073 XM_014108331 XM_014120239 XM_005635275 XM_005639821 XM_014120110 XM_014120126 XM_014108326 XM_005638713 XM_003433916 XM_014118095 XM_014120108 XM_005634849 XM_005635274
XM_014110055 XM_005629555 XM_005628962 XM_014108670 XM_014119419 XM_005628762 XM_014117281 XM_005640494 XM_014118567 XM_014108667 XM_014117349 XM_005615922 XM_532635 XM_014112930 XM_005640034 XM_005628961 XM_005624238 XM_858579 XM_014118558 XM_005641159 XM_014106672 XM_014113758 XM_014119963 XM_014110053 XM_845953
XM_005627848 XM_005639109 XM_014108332 XM_005618904 XM_005639820 XM_005642048 XM_014120121 XM_005625611 XM_005640282 XM_014118561 XM_014119424 XM_014118571 XM_005617584 XM_005623743 XM_014109015 XM_014120749 XM_014121672 XM_005628759 XM_014108339 XM_005628761 XM_014119075 XM_005620881 XM_005620882 XM_005627846 XM_014106673
XM_014118574 XM_014108333 XM_014108334 XM_005619379 XM_846412 XM_014114371 XM_014116460 XM_005615923 XM_005637074 XM_005630882 XM_005634032 XM_014118122 XM_014120109 XM_005620586 XM_014120131 XM_005636120 XM_014113692 XM_005639759 XM_014106337 XM_005617335 XM_005618218 XM_537067 XM_014120111 XM_014118563 XM_014120106
XM_014112542 XM_005641340 XM_014112262 XM_014117755 XM_014110568 XM_005638449 XM_005628760 XM_014108335 XM_845104 XM_005641343 XM_014111078 XM_014120114 XM_014108328 XM_005626040 XM_014106336 XM_005634850 XM_014111918 XM_014118569 XM_014106366 XM_014110776 XM_014114369 XM_014117754 XM_005640336 XM_014107936 XM_014109430
XM_005635798 XM_005618908 XM_005615330 XM_014113869 XM_014107430 XM_014116950 XM_014120112 XM_014117487 XM_005640018 XM_014115493 XM_014108732 XM_014108329 XM_014107554 XM_014119743 XM_014119423 XM_014108330 XM_005622962 XM_005628758 XM_014106874 XM_014110584 XM_005617273 XM_848443 XM_531674 XM_014118694 XM_545499
XM_014118559 XM_014113690 XM_005640284 XM_014108668 XM_014119729 XM_014114368 XM_014120105 XM_005621270 XM_005617214 XM_014113698 XM_861076 XM_544432 XM_014118562 XM_014108345 XM_014121675 XM_014121646 XM_014112333 XM_005641432 XM_539752 XM_005638451 XM_014110052 XM_014117695 XM_005641339 XM_005624236 XM_005631207
XM_005627803 XM_005615498 XM_005621809 XM_014108665 XM_005629339 XM_014118564 XM_014109179 XM_005623069 XM_014106564 XM_005640334 XM_014111889 XM_014106568 XM_014109432 XM_005628451 XM_014116432 XM_014117756 XM_014111215 XM_014118560 XM_005617212 XM_005621807 XM_014112919 XM_005638071 XM_014114417 XM_014120115 XM_014110051
XM_014120122 XM_014117753 XM_005616152 XM_005636976 XM_005635468 XM_005624321 XM_005620430 XM_014113688 XM_005618880 XM_005617213 XM_005626917 XM_535279 XM_005625858 XM_536826 XM_005627859 XM_005628697 XM_005624322 XM_014111919 XM_847746 XM_544601 XM_005639818 XM_014108327 XM_014107375 XM_005632577 XM_005636119
XM_014113691 XM_014112338 XM_014121374 XM_546342 XM_005626699 XM_005638070 XM_014110369 XM_005629556 XM_545196 XM_005631824 XM_014116396 XM_014120046 XM_005638069 XM_859395 XM_005637077 XM_005637407 XM_014108325 XM_014106563 XM_014117223 XM_014115057 XM_014118566 XM_014111077 XM_014120113 XM_014120124 XM_531791
XM_014117752 XM_005627853 XM_014120116 XM_014107934 XM_005619649 XM_014108342 XM_005617274 XM_014120120 XM_005621454 XM_014112918 XM_014110054 XM_005637356 XM_005620431 XM_014118572 XM_014120125 XM_014108787 XM_014110706 XM_014113870 XM_014110860 XM_014119742 XM_005629377 XM_014118570 XM_538883 XM_014118573 XM_014113910
XM_014118806 XM_005620197 XM_014118837 XM_005630990 XM_014109415 XM_859342 XM_014119834 XM_005638156 XM_005630989 XM_005629425 XM_005615333 XM_005626044 XM_014110586 XM_014118156 XM_014108666 XM_014112917 XM_014108664 XM_014113911 XM_014116360 XM_005616153
